NR3C1 21868756 ChIP-Seq MCF10A Human
Homo sapiens, Enrichr library ChEA 2022

Study: PMID:21868756
Set type: target genes near binding peaks of a transcription factor in ChIP experiments
Resource: https://maayanlab.cloud/chea3/

Genes (887):
CUX1, RFC3, PAICS, PWWP2A, EDDM3A, MUC12, PLB1, SLTM, NPTXR, KLHL29, HSBP1, MAP4K3, DNMT3L, NDRG1, TRDN, BCAS4, GLRA3, PCBD1, SYT2, PPIAL4G, INTS10, GPAM, DOCK5, PKNOX1, N4BP1,
LUC7L2, FIGN, NMBR, CHST4, NWD1, SFRP5, EID3, TAB2, TLCD2, CDC42BPA, WAC, EXPH5, TTC7B, BDKRB2, ALDH1A1, SLC13A1, CLIC5, SGK1, MKNK1, GRIK4, LIG4, CETP, DYNLT1, SOX1, SCNN1G,
CXCR5, URB2, SIX4, NSUN7, SRGAP2, RGS18, ZNF674, CHD9, NELL2, LIG1, FLRT3, ZDHHC17, CHML, FNBP1L, PDE6A, TOM1L1, RNF220, OGDH, MTHFD2L, ANKRD50, CLCA4, NR3C2, CLDN19, PLA2G2E, PKP2,
JAG1, ENTPD6, SH3GL3, MTSS1, PPARGC1A, PHLDA1, MRPS11, GRHL2, GUCA1C, PPP1R3C, CPNE5, AKR1B10, GRIA1, GRID2, PRPS1, RHOB, FSHR, ZNF133, MCM6, PDGFC, SH3BP4, CCDC93, LHPP, SULT1B1, JOSD2,
PKIA, ZHX2, MYO18B, CELF5, FADS6, IKZF2, MEIS2, CXCR6, GOPC, TSEN2, EHF, ERGIC1, SENP8, RAD23B, BCAT1, CFDP1, OPLAH, SRPX, GUCA1A, COL5A2, GPM6A, GUCY2D, ADAM32, ABCD3, SLC9A4,
PPIAL4C, DAP3, GOLPH3, PRKAG3, NR3C1, CADPS, MIOS, TTC32, GDF6, TES, RPL38, POLR1D, PUM2, MATN1, WSB1, FRY, NEBL, ZMAT3, RBBP6, ARL3, UBASH3A, SNX8, NRCAM, PRRX1, AGFG1,
MLF1, CST9L, SYK, GPM6B, NUB1, ANGPTL5, KHDRBS3, TPRA1, EDN2, ZNF341, ALDH18A1, WIPF1, SPRY2, SALL1, MAFB, KYNU, KLK8, GSDMC, MSI2, SERPINA9, SEC31A, HACE1, PCOLCE2, RUNX3, CYYR1,
TFF3, MRGPRG, ADRA1A, DGAT2, ZFYVE26, MYOM1, CLEC2L, CAMK1G, AZIN1, RASGRP1, TFF2, TAT, ADI1, TXNRD3, TGIF1, BTBD2, TFCP2L1, RERG, SNX13, PRSS38, NHLRC3, GJD4, YWHAQ, SCNN1B, FOXO1,
IRX6, PON2, SOBP, SOCS1, ABCG2, OSTC, HMGN2, ULK4, DAOA, NRXN3, CYSLTR2, PARVA, POU3F4, PTPRM, RTP1, TBL1XR1, RAPGEF1, GPC6, SNAI2, B9D1, FMR1NB, TBX15, CTTNBP2, SERP2, EFNA5,
ASAP2, TNS3, GALC, GRIA2, RASAL2, BMPER, ADAMTS9, ZNF639, TNFRSF13B, FGF12, SIX6, FAT3, WNT7B, RAB3IP, COL1A2, KLHL3, CENPF, GADD45B, TEKT3, CTNNB1, SEC24C, AKR1B15, IYD, CBS, KRT77,
RPS6KC1, SPAG16, FOXP1, SHANK1, CHRNA1, RAB1A, SLC46A3, ZNF462, ARMC3, FLRT2, DRC8, APOL3, FEM1B, LRRC1, NKX3-2, TAOK3, SPRY4, GNB4, OR10T2, SDHAF2, ROR1, LPAR1, NRP1, CCDC122, IPO5,
EIF4E3, MAPK10, ISX, PSAT1, CDC14C, ILDR2, PTPRG, WDHD1, RAB11FIP2, PPARGC1B, PTPN4, FKBP8, TRPS1, DSPP, NKAIN2, TMEM207, DDX3X, WNK2, RAVER2, BBS2, ACSL5, CALCRL, CDC42EP3, KCNG1, DENND4A,
CLDN8, CPO, VCF1, CYB5D2, FBXL18, DYSF, SARDH, DUSP4, SPP2, XPR1, MBOAT2, CD320, MLN, CD48, APCDD1, DACT1, CDH19, TRERF1, GPR35, WWC1, YPEL1, CHST3, VPS35, SIX3, TP53BP2,
SHOX2, TMTC3, DGKH, F3, SERBP1, ACAA2, PPIAL4F, NANOS3, ACBD6, DEFB115, ADAMTS2, PPP1CC, MMAB, SH3PXD2B, ESRRG, CSNK1G3, IGFBP3, USP13, CYTH1, PEX7, TMPRSS5, ABHD11, BCL6, CHD2, NKD2,
NT5C2, DDC, TBX18, STC2, DRC11, ZDHHC18, CMTM8, NMS, HDAC8, CBLN1, STMN1, TP63, ANKRD28, PMVK, PTPRO, TULP4, CALB1, HAND1, KATNAL2, ASXL2, GSTM3, CNOT6L, ARL4A, RXRG, PLEKHJ1,
LMX1B, GUCY2C, TGDS, CITED2, NTRK2, APOL6, POTEA, FOXI1, CD34, UBR2, SLC25A24, SLC30A10, EPHA4, RANBP2, BAIAP2L1, CFHR2, TTC12, SCOC, DAZL, CREG2, STK25, PDE7B, GSN, TRMT11, DIRAS2,
TGFBR2, NFIB, BTN3A1, KIF2B, ACAP2, IFT52, EBF2, DUSP5, SYNRG, RUMY4, PURG, SLC45A4, DENND3, NEK11, CXCL2, CLDN12, FAM161B, ZNF703, CELA1, TCF7L2, ATF1, COPS8, GRIA3, P2RY1, ATXN10,
RTKN2, SLC22A3, STK24, EPHA2, APBB2, SLC2A6, RSRC1, LMO7, FN1, ETAA1, PLIN3, JPH3, TTC39B, AGPAT3, ADRA1B, PPP1R12B, BNC2, FOXQ1, LDLR, GK5, CD163, FOXB2, MARCO, GPN2, SLC2A10,
SUPT3H, LIMK1, TLE1, MAEL, KLHL38, GRB10, CDHR3, EDNRA, AQP1, IRF8, CD9, HLCS, CD83, NCKIPSD, GAST, NRP2, SMARCA2, RILPL1, STK3, TGFBI, HECTD2, DOK7, ZNF385B, STX4, TOX3,
CDK20, CPEB4, DAP, SLC22A2, PKDCC, DCHS2, PLXNA2, CRY1, SEL1L3, PNPLA3, RIC8B, NDUFB1, ARFGEF2, KCTD12, KDR, IRX5, CRYGN, CXCL12, GLI2, PAX3, SAA4, SOCS3, RPL29, PRIMA1, ST3GAL5,
GYPC, ANKRD1, PTK2B, PSG6, RUSC2, TSPAN5, ABLIM3, ARL4C, NFIC, PTAR1, AKAP8, UBE2T, AGTPBP1, EPS8, RGPD8, RLF, BRIP1, FAM13A, RAPH1, NDUFA10, PPP1R2, NR2E3, PRKDC, CR1L, MRPL1,
CLASP1, RYR3, PDLIM4, CORIN, TNC, HAAO, FZD6, KCNJ6, PCDH9, MPHOSPH9, EZR, BLK, RNGTT, NOVA1, LDLRAD3, FAM91A1, PROKR1, DIP2B, SLC1A1, HELT, GGCX, NRG1, VAPA, CTDSPL, RCC2,
CDK5RAP2, ZMYND8, TIPARP, TOX2, SETBP1, FSTL5, SLC39A10, PPP2R3A, REPS2, F13B, CLP1, CHST9, IL1RAPL2, UBL3, ELP3, CD82, PPP3CA, ARL9, ZC3H7B, ZWINT, ARG2, HMHB1, RHOU, NBPF15, RASGRF1,
TIGD2, EEIG1, SORL1, KCNJ2, ATXN1, KCNN3, HPCAL1, BOD1, ANKRD30A, QPCT, CSGALNACT2, KCNC2, B4GALT5, ZNF791, PRKX, ABHD15, MYSM1, FIP1L1, TMEM170B, PGLYRP3, PLCB4, FUCA1, TEX15, STOML3, ELMO2,
SRPK1, PANX1, DLEU7, URM1, USP39, PPP3CC, MRPL46, SYTL2, FGGY, SBNO1, B3GALT2, KLF12, B4GALT1, TLL1, BANP, DKK3, ACHE, AKAP12, SLITRK1, CSRNP3, TGOLN2, MTUS1, EDNRB, CDH8, CDKN3,
ADAM10, DNAJC24, C1D, PDIA6, RYBP, PADI1, CAMK1D, ZNF667, WLS, SLC37A1, TPD52, TIMP4, PLEKHA2, BMP4, EPB41L2, STK39, UCK2, ST3GAL1, KLF6, PNPLA5, DNAJC10, TRIB1, NEDD4L, GOSR2, EBF1,
PTPRJ, NEK1, LRRC27, JPH2, CYP7B1, BARX1, CCL4L1, ZNF333, GCNT3, ACSM3, CACNA1C, PELI1, MAP2K3, SORCS3, SIX2, COL23A1, RBM26, SFRP2, RAPGEF2, PRSS27, CCDC138, DPP10, MRPS33, CHRM3, GULP1,
BTNL3, SLC2A1, ARMC7, MAOA, AZU1, KCNMB3, DCT, VAMP8, VPS8, CIITA, OGFOD2, SLC9A8, ENTHD1, RAB7A, MSN, CBLN2, HIPK2, GFRA2, ADCY8, SPATA2, EDN1, FBXO16, SLC5A5, UFC1, ZEB2,
CBX4, CBR4, INTU, QTMAN, ATAD2B, DKK1, RALB, SORCS1, TNFSF13B, RFX8, TRIM42, EIF3H, KLRD1, OLFM1, ALOXE3, SERINC2, UBE2E2, IRS2, NSMAF, PKD1L1, TMTC1, IRX4, CALCB, SH3TC2, THADA,
ZNF438, DUSP1, ACACA, DPYSL2, PITRM1, CTCFL, PER2, NIPAL2, RPL39L, NCOA6, RNF144A, NR5A2, NEO1, LMCD1, TRIM43B, PLA2G2C, ATIC, STK32C, HEATR3, ZNF608, VPS37D, TIAM2, TECTB, MBIP, SH2D4A,
FBXO11, ARID1B, DDAH1, PHF3, PDS5A, PDZD2, MLLT3, CNGA3, ATOH8, NPHP3, HOXD1, UBE2E1, TICAM2, SP9, EFR3A, PROX1, PLA2R1, BTG1, DTNA, ENPP2, PTPRS, SLC26A3, AGPAT5, MAN2B1, CLEC16A,
AACS, VAV2, PDHB, SLC4A4, DDHD1, DLG5, PRKCE, USP30, ZNF804A, RCOR3, GNG7, SLA, CPSF6, NCAM1, RIMS4, DIS3L, SOHLH2, PROC, GSS, CAND1, SMTN, HSCB, CHEK2, AKR1B1, RPS29,
OSBPL5, CDK1, UBE2NL, ASB4, NOX1, FCRL2, OR10A7, PPM1A, DNAJC6, HAS2, HECTD1, EEPD1, SPATA17, ALDH7A1, YPEL5, SRC, PID1, TRPC1, DZIP1, SP110, PLEKHH1, ANGPTL1, FAM50B, SI, ECE1,
DEGS2, TOX, MYO16, BMPR1B, ARRDC5, SLITRK6, IBSP, HIP1, CDH11, MRM1, BMP3, FBXW12, KIT, HAUS3, FOXD2, CTAGE1, TSPYL2, PCSK1, FOXR1, CTSD, SAMD4A, ARIH2, ATP13A4, HYDIN, STXBP5,
SRGAP1, UBASH3B, ZFP36L2, FGF4, SHISA9, OR11H1, PIAS1, CBX8, FAM177B, ENPP4, ERCC1, SPDYA, ADAT2, HAO1, CPEB2, CSNK1E, PARD6B, CD109, CLDN10, ZNF615, USP46, MKLN1, ZNF474, ZNF648, EID1,
ST8SIA4, CEBPB, PRR16, FAM53B, ADAMTSL2, KRTAP10-11, CIDEC, SYT4, PITX2, HS6ST3, CROCC, TMEM138
